CK1D
Homo sapiens, KEA3, The Kinase Library library

Content: substrates predicted from peptide-array kinase motifs

Predicted substrates (750):
ABCB6, ACTA1, ACTA2, ACTB, ACTC1, ACTG1, ACTG2, ADAR, ADCY6, ADD2, ADRA1D, AEBP2, AFDN, AFF4, AGGF1, AGL, AHCTF1, AHNAK, AHNAK2, AKAP1, AKAP12, AKAP13, AMER1, AMPH, ANAPC5,
ANK2, ANKIB1, ANKRD34B, ANO8, ANXA2, APC, ARCN1, ARFGAP3, ARFIP2, ARHGAP21, ARHGAP27, ARHGAP9, ARHGEF16, ARHGEF2, ARHGEF40, ARID1B, ARL6IP4, ARMCX3, ASH1L, ASPM, ATF7, ATF7-NPFF, ATF7IP, ATG4A, ATG9A,
ATN1, ATP2A1, ATP2A2, ATP6V0A2, ATP7A, ATRIP, ATXN1, ATXN1L, AZI2, BAD, BAG6, BASP1, BBLN, BCL2L1, BCL7B, BID, BLTP3B, BMS1, BNC2, BOD1L1, BOLA1, BPTF, BRD4, BRD8, BRME1,
BRMS1, BRPF3, BRWD1, BUB1B, BZW2, C1QBP, C2CD2L, CA2, CAD, CADPS2, CALD1, CAMSAP1, CAMSAP2, CAMSAP3, CARMIL1, CASC3, CASP8AP2, CASS4, CAVIN1, CBX4, CC2D2B, CCDC120, CCDC124, CCNL1, CD247,
CDC25C, CDC34, CDC42BPA, CDC42EP1, CDC42EP3, CDC42EP4, CDC6, CDC73, CDCP1, CDH1, CDK13, CDV3, CDX2, CEND1, CENPC, CEP164, CEP170, CEP95, CHAMP1, CHAT, CHD2, CHD3, CHD4, CHD7, CHD9,
CHM, CLGN, CLIP1, CLK3, CLUH, CNKSR3, CNNM2, CNOT12, CNTNAP1, COIL, COP1, COPA, COPS5, CPS1, CRACDL, CRAMP1, CREB1, CTDSP2, CTDSPL2, CTIF, CTR9, CUX1, CWF19L2, CYTIP, DAP,
DAPP1, DBF4, DCAF5, DCHS1, DDOST, DDX20, DDX21, DDX24, DDX59, DENND4C, DGKQ, DHX16, DHX38, DHX57, DHX9, DIS3L2, DLD, DLG5, DNAJC11, DNM1L, DNMT1, DNMT3A, DNTTIP2, DOCK7, DOK2,
DSP, DTL, DUS2, DUSP1, DUSP4, DVL2, DYSF, EEF1A1, EEF1A2, EEF1B2, EFR3B, EIF1AX, EIF1AY, EIF2A, EIF2B5, EIF4G1, EIF4G2, EIF4G3, ELP1, EMD, EPPK1, EPRS1, EPS8, EPS8L2, ERCC6,
ERF, ERICH5, ESF1, ESYT1, EVL, EXOSC1, EZHIP, FAM117A, FAM13A, FAM8A1, FANCB, FANCE, FANCG, FANCI, FARP1, FBRSL1, FER, FERMT3, FGA, FHIP1B, FHOD1, FIP1L1, FLOT1, FLVCR2, FOSL2,
FOXC2, FOXM1, FOXP4, FTO, G2E3, G3BP2, GAK, GALM, GARS1, GATAD2B, GBF1, GCOM1, GIGYF1, GIT1, GLCCI1, GLE1, GNAI2, GNB5, GOLM1, GOLM2, GPHN, GRAMD1B, GRK4, GRWD1, GTF2I,
H2BC10, H2BC12, H2BC12L, H2BC13, H2BC14, H2BC15, H2BC18, H2BC4, H2BC5, H2BC6, H2BC7, H2BC8, H2BC9, HABP4, HBB, HCN2, HDGF, HDLBP, HELB, HELZ2, HID1, HIVEP1, HOXA10, HSF1, HSF4,
HSH2D, HSP90AA1, HSPB6, HTATSF1, HTR7, HYPK, ICE1, IFNGR1, IGF2BP2, IGFBP1, IK, IKZF4, ILF2, ILF3, IMMT, INAVA, INO80, INPPL1, INSIG1, IPMK, IRF2BP1, IRF2BP2, IRS1, IRS2, ISLR2,
ITGB3, ITPKB, JUNB, KAT2B, KAT6A, KBTBD11, KDM1A, KDM6B, KDM7A, KIAA1328, KIAA1671, KIF1B, KIF26A, KLF16, KLF3, KLHDC4, KLHDC7B, KLRG2, KMT2A, KMT2B, KRT19, KRT8, LARP4B, LARP7, LGALS3,
LIG1, LIG3, LIMCH1, LIN37, LPP, LPXN, LRBA, LSP1, LTB4R, LTBP4, LTV1, MADD, MAF1, MAFB, MAML1, MAP1B, MAP2K2, MAP3K3, MAP3K4, MAP4, MAP7, MAP7D1, MAPK7, MAPT, MARCHF2,
MARCKS, MCM4, MCM6, MCRS1, MDC1, MED12L, MGA, MIA3, MIER2, MINDY3, MIP, MMACHC, MPHOSPH10, MPND, MPP1, MRTFB, MS4A2, MSL3, MTA2, MTCL2, MTSS1, MUC16, MYO18A, MYO18B, MYO9B,
MYPN, MYPOP, NAB2, NASP, NBEA, NBEAL2, NCAPH2, NCBP3, NCOR1, NCOR2, NEFH, NEFL, NELFA, NES, NEXN, NFATC4, NHEJ1, NHERF1, NHS, NIBAN1, NIBAN2, NIN, NKTR, NKX2-2, NOL12,
NOL9, NOM1, NOP56, NOP58, NPHP1, NR1I2, NRAP, NRCAM, NSD3, NSFL1C, NUCKS1, NUDC, NUMA1, NUP133, NUP205, OBSCN, OGFR, OSBPL8, OTUD4, OXCT1, PAGR1, PALB2, PALM2AKAP2, PBRM1, PCIF1,
PCLAF, PCM1, PCNA, PCNT, PCNX3, PDE4A, PDE4B, PDE8A, PDXDC1, PECAM1, PELP1, PER1, PGRMC2, PHB2, PHC1, PHC2, PHF1, PHF2, PHF3, PHIP, PHLDB1, PHLDB2, PHRF1, PHTF2, PIF1,
PIK3R4, PINX1, PKIB, PKN3, PKP4, PLCE1, PLEKHA6, PLEKHG3, PLEKHM2, PML, PNMA2, PNN, PNRC2, POLG2, POLR2M, POLR3E, POM121, POM121C, POP1, POU3F2, PPARG, PPM1G, PPP1R12C, PPP1R15B, PPP1R1B,
PPP1R3C, PPP4R3B, PPRC1, PRAG1, PRKAA1, PRKAR1A, PRKAR1B, PRKD2, PRKD3, PRKDC, PRMT1, PROSER1, PROSER2, PRR3, PRUNE2, PSAT1, PSIP1, PSMA5, PTPN23, PTPN7, PTPRU, PWWP2A, RAB11FIP5, RABGAP1, RABGAP1L,
RAD21, RALBP1, RANBP1, RANBP2, RAPGEF2, RAPGEF3, RARG, RASSF6, RBBP5, RBBP6, RBL2, RBM12B, RBM15, RBM8A, RCC2, RCSD1, RD3, RERE, REST, RGS14, RHBDF2, RIF1, RIOK2, RIPK4, RMDN3,
RNF213, RPL13A, RPS6KB2, RPS6KC1, RREB1, RRP1, RRP1B, RRP8, RSBN1L, RSF1, RTEL1, RUBCN, RYBP, SACK1G, SACK1H, SAFB, SAFB2, SAMD14, SAP30L, SAR1B, SART1, SAV1, SCAF1, SCAF4, SCAP,
SCRIB, SEMA4C, SETD1A, SETD2, SETX, SFN, SFSWAP, SGIP1, SGO2, SHANK2, SHC3, SHROOM1, SIRT1, SKAP2, SKP2, SLC12A4, SLC16A1, SLC1A4, SLC20A2, SLC35C1, SLC35D3, SLC35F2, SLC6A15, SLC6A17, SLC7A8,
SLC9A7, SLX4, SMAD7, SMARCA2, SMARCA4, SMARCA5, SMC4, SMG9, SNCA, SNN, SNRNP200, SNX14, SNX19, SON, SORBS1, SORBS2, SOWAHA, SOX15, SOX2, SP110, SPAG9, SPDL1, SPINDOC, SPN, SPTAN1,
SPTBN1, SQSTM1, SRCAP, SRGAP2, SRRM1, SRRM3, SRSF11, SSH1, STAG1, STEAP3, STIM2, STK11, STK17B, SUGP2, SYMPK, SYNC, SYNE2, SYNPO2, SYNRG, SYT11, SYTL2, SYTL4, TAOK3, TBC1D22A, TBCCD1,
TCEAL2, TCEAL4, TCF20, TCF25, TCOF1, TEAD1, TEF, TENT4A, TESK1, TET3, TFPT, TGFBR1, TGIF2, TICRR, TJP1, TLE7, TLN1, TLNRD1, TMEM108, TMEM176B, TMEM245, TMEM35A, TMEM38B, TMEM63A, TMX1,
TMX4, TNFRSF18, TNFRSF19, TNIP1, TNNC2, TNNI1, TNRC6A, TNRC6B, TNRC6C, TNS1, TNS3, TOMM22, TOP2B, TOR1AIP2, TP53BP1, TRAF3, TRAF7, TRAK1, TRAPPC2, TRAPPC2B, TRIM29, TRIM9, TRIOBP, TRIP12, TRIP4,
TRPS1, TSR1, TTBK2, TTC4, TTC7A, TTN, TUBB3, TUT7, TXNDC17, UBE2O, UCHL3, UPK3BL1, USP1, USP14, USP39, USP42, UTP14A, VAMP8, VIRMA, VPS13A, VPS26A, VPS37D, VSIG2, WAPL, WDR13,
WDR33, WDR59, WIZ, WNK1, WNK2, WWC3, XPC, XRCC5, YAF2, YBX2, YLPM1, ZBP1, ZBTB2, ZBTB21, ZBTB40, ZBTB7B, ZC3H12C, ZC3H18, ZC3H4, ZC3HC1, ZCCHC17, ZDBF2, ZDHHC14, ZDHHC5, ZEB1,
ZEB2, ZFHX4, ZFPM1, ZFYVE26, ZHX3, ZKSCAN2, ZNF106, ZNF217, ZNF219, ZNF239, ZNF24, ZNF263, ZNF280C, ZNF281, ZNF335, ZNF592, ZNF608, ZNF638, ZNF644, ZNF668, ZNF768, ZNF784, ZYX, ZZEF1, ZZZ3
